Factor: nhr-20 (Nuclear hormone receptor family member nhr-20)
Species: Caenorhabditis elegans
Database: GTRD 18.06
Method: at least one ChIP-seq meta-cluster of the factor in the promoter, -1000 to +100 bp from the transcription start site

Bound genes (2702):
21ur-10208, 21ur-10250, 21ur-10338, 21ur-10411, 21ur-10433, 21ur-10524, 21ur-10547, 21ur-10581, 21ur-10648, 21ur-10679, 21ur-10734, 21ur-10803, 21ur-1087, 21ur-10890, 21ur-10901, 21ur-10927, 21ur-11069, 21ur-11083, 21ur-11151, 21ur-11152, 21ur-1138, 21ur-1139, 21ur-11431, 21ur-11432, 21ur-11529,
21ur-11559, 21ur-11572, 21ur-11631, 21ur-11732, 21ur-11734, 21ur-11836, 21ur-12038, 21ur-12080, 21ur-12119, 21ur-12161, 21ur-12279, 21ur-12422, 21ur-12468, 21ur-12485, 21ur-12496, 21ur-1261, 21ur-12668, 21ur-12729, 21ur-12740, 21ur-12748, 21ur-12756, 21ur-12807, 21ur-12911, 21ur-12945, 21ur-12998,
21ur-13, 21ur-13011, 21ur-13186, 21ur-13201, 21ur-13202, 21ur-13256, 21ur-13301, 21ur-13318, 21ur-13331, 21ur-13371, 21ur-13424, 21ur-13444, 21ur-1357, 21ur-13616, 21ur-13651, 21ur-13675, 21ur-138, 21ur-13808, 21ur-1387, 21ur-13979, 21ur-14023, 21ur-14027, 21ur-14053, 21ur-14129, 21ur-14207,
21ur-14295, 21ur-14312, 21ur-14318, 21ur-14482, 21ur-14492, 21ur-14590, 21ur-14704, 21ur-14718, 21ur-14776, 21ur-14804, 21ur-14806, 21ur-14817, 21ur-14906, 21ur-14944, 21ur-15024, 21ur-15028, 21ur-15099, 21ur-15210, 21ur-15293, 21ur-15419, 21ur-15544, 21ur-15647, 21ur-1572, 21ur-1645, 21ur-1655,
21ur-168, 21ur-1694, 21ur-1815, 21ur-1844, 21ur-189, 21ur-192, 21ur-1984, 21ur-206, 21ur-2132, 21ur-2138, 21ur-2216, 21ur-2239, 21ur-2361, 21ur-2376, 21ur-2459, 21ur-2469, 21ur-2475, 21ur-2485, 21ur-2599, 21ur-2786, 21ur-2888, 21ur-2893, 21ur-3147, 21ur-3150, 21ur-3341,
21ur-3359, 21ur-3369, 21ur-3510, 21ur-3542, 21ur-3625, 21ur-3718, 21ur-3722, 21ur-3741, 21ur-3758, 21ur-3901, 21ur-3962, 21ur-404, 21ur-4109, 21ur-4180, 21ur-4225, 21ur-434, 21ur-4340, 21ur-4409, 21ur-4427, 21ur-4440, 21ur-4564, 21ur-4752, 21ur-4760, 21ur-4815, 21ur-4820,
21ur-4887, 21ur-4971, 21ur-5, 21ur-5035, 21ur-5036, 21ur-5146, 21ur-5251, 21ur-5252, 21ur-5279, 21ur-5744, 21ur-5791, 21ur-5825, 21ur-5867, 21ur-5998, 21ur-6055, 21ur-6072, 21ur-6081, 21ur-6138, 21ur-6171, 21ur-6356, 21ur-6404, 21ur-6489, 21ur-6602, 21ur-6618, 21ur-6659,
21ur-6681, 21ur-6692, 21ur-673, 21ur-6736, 21ur-6749, 21ur-6860, 21ur-7288, 21ur-7304, 21ur-7318, 21ur-7338, 21ur-7600, 21ur-7749, 21ur-7810, 21ur-7825, 21ur-7860, 21ur-7910, 21ur-8003, 21ur-8108, 21ur-8200, 21ur-8209, 21ur-8482, 21ur-8573, 21ur-8587, 21ur-8602, 21ur-865,
21ur-8653, 21ur-8713, 21ur-8772, 21ur-8832, 21ur-8844, 21ur-8851, 21ur-8870, 21ur-8889, 21ur-8907, 21ur-8976, 21ur-9015, 21ur-926, 21ur-9273, 21ur-9277, 21ur-936, 21ur-941, 21ur-944, 21ur-9475, 21ur-9533, 21ur-9614, 21ur-9650, 21ur-982, 21ur-9826, 21ur-9930, 21ur-9987,
aakb-1, aakb-2, aakg-4, aakg-5, aars-1, aat-3, abcf-2, abhd-3.1, abhd-3.2, abhd-5.2, acdh-13, acdh-9, acin-1, acl-1, acl-6, aco-2, acox-1.1, acox-3, acs-19, acs-2, acs-7, act-1, act-2, act-4, acy-1,
ada-2, adah-1, adbp-2, adh-1, adh-5, adm-2, adm-4, adr-1, adt-2, agl-1, agt-2, AH9.7, ahsa-1, ain-1, aip-1, aipl-1, air-2, aka-1, akap-1, akap-17A, akir-1, akt-2, alg-1, alg-5, algn-14,
algn-5, algn-6, alh-1, alh-10, alh-3, alh-8, allo-1, aly-2, anmt-3, anr-43, ant-1.1, apa-2, apm-1, aps-1, aqp-10, argn-1, ari-1.1, arp-11, arrd-19, arrd-20, arrd-21, arv-1, asb-2, asd-2, asg-2,
asna-2, atad-3, atf-4, atf-6, atf-7, atfs-1, atg-16.1, atg-18, atg-2, atg-9, atp-1, atp-2, atp-3, atp-5, attf-2, atx-2, B0024.11, B0041.8, B0041.9, B0205.9, B0207.6, B0212.t1, B0213.23, B0222.1, B0272.3,
B0272.4, B0280.22, B0303.4, B0334.12, B0334.17, B0361.11, B0361.9, B0379.1, B0379.7, B0393.10, B0393.12, B0395.3, B0410.3, B0432.10, B0457.2, B0464.6, B0464.9, B0491.6, B0511.17, B0546.4, baf-1, bath-42, bca-1, bcc-1, bcl-7,
bcmo-2, best-1, bet-2, bigr-1, bir-2, bmy-1, bop-1, bra-1, brc-1, brp-1, btbd-10, btf-1, C01B10.11, C01B10.48, C01C4.5, C01G10.7, C02B8.6, C02F12.t1, C02F5.12, C02F5.15, C03A3.2, C03B1.13, C03B1.16, C03E10.8, C04A11.t1,
C04A2.11, C04A2.16, C04A2.t1, C04C11.8, C04E7.t1, C04F2.t1, C05A9.4, C05B10.19, C05B10.21, C05C10.3, C05D2.13, C05D2.16, C05D2.17, C05G6.t1, C05H8.3, C05H8.4, C06A1.4, C06A1.9, C06A5.3, C06A6.14, C06A6.2, C06B3.6, C06B3.7, C06G1.t1, C07A12.11,
C07A12.15, C07A12.18, C07A12.19, C07A12.9, C07A4.2, C07A9.14, C07A9.9, C07B5.8, C07E3.15, C07H6.2, C08D8.3, C08D8.6, C08E8.12, C08F8.13, C08F8.9, C09B7.2, C09B8.4, C09E7.7, C09G9.1, C09H10.11, C09H10.13, C09H10.5, C10C6.8, C10F3.15, C13G3.6,
C13G3.8, C14A11.2, C14A11.9, C14C10.8, C14F11.14, C14F11.26, C14F11.29, C14F11.31, C14F11.t1, C14F5.10, C14F5.11, C15A11.7, C15C6.3, C15C7.12, C16A11.2, C16A3.11, C16A3.14, C16B8.t2, C16B8.t3, C16C10.4, C16C2.7, C16D9.11, C16D9.12, C16D9.t2, C16H3.3,
C16H3.6, C16H3.t1, C17C3.1, C17C3.22, C17C3.23, C17G10.11, C17G10.14, C18A11.1, C18A11.13, C18A3.12, C18A3.14, C18B12.4, C18B12.9, C18C4.17, C18D11.3, C18E9.5, C18F3.11, C18H7.16, C24A3.4, C24D10.4, C24D10.47, C24D10.6, C24H11.13, C24H11.2, C24H11.t1,
C25A1.16, C25A11.2, C26B2.12, C26B2.7, C26D10.3, C26D10.4, C27C12.1, C27C12.4, C27F2.9, C27H5.9, C27H6.5, C28D4.10, C28G1.2, C28G1.9, C28G1.t1, C29E4.12, C29F3.7, C29F7.1, C29F7.11, C29F7.2, C29F7.8, C29F7.t2, C29F7.t3, C30C11.14, C30G12.9,
C32D5.11, C32F10.8, C33A11.2, C33A12.19, C33A12.3, C33A12.4, C33G3.12, C33G3.t2, C34B4.14, C34C12.2, C34C12.9, C34D1.4, C34D10.1, C34E10.10, C34F6.18, C34F6.7, C35B8.3, C35B8.6, C35C5.8, C35C5.9, C35E7.t1, C36B1.16, C36E6.2, C36E8.11, C37A2.8,
C37A2.t1, C37A5.3, C37C3.16, C37C3.2, C37C3.9, C38C3.4, C38C6.9, C38C6.t1, C39E9.8, C40H1.11, C40H5.13, C40H5.t1, C41C4.11, C41C4.15, C41C4.9, C42D4.13, C42D4.17, C44E12.1, C44H4.12, C45B11.8, C45B11.9, C45B2.3, C45G9.11, C45G9.2, C46C11.5,
C46C2.8, C46F11.4, C46F11.8, C47C12.8, C47D12.2, C47E8.4, C47G2.3, C47G2.4, C47G2.6, C48C5.t2, C48E7.1, C49A9.10, C50B6.3, C50F4.4, C52B9.4, C52E4.14, C52E4.8, C52G5.t1, C53B4.3, C53B7.8, C53C7.t1, C53C7.t2, C54C6.9, C54D2.14, C54E4.10,
C54E4.5, C54G4.16, C54G4.7, C54G7.16, C55A6.1, C55A6.10, C56A3.4, C56A3.5, C56C10.15, C56E10.3, cal-5, calu-1, cap-1, cap-2, cash-1, cav-2, cbp-1, cbpl-1, ccch-1, ccch-3, ccdc-47, cchl-1, cct-1, cct-2, ccz-1,
cdc-14, cdc-48.1, cdc-6, cdd-1, cdgs-1, cdl-1, cdo-1, cdr-6, cebp-1, cec-3, cec-5, ced-5, ced-9, cee-1, ceh-20, ceh-38, cel-1, cept-2, cest-24, cest-33, cest-34, cgh-1, chch-3, chd-7, chil-18,
chk-1, chmp-7, chpf-2, chst-1, cids-2, citk-2, cka-1, ckb-4, cku-80, clc-13, clc-2, clec-126, clec-241, clec-57, clh-5, clic-1, clip-1, clpp-1, cls-2, cls-3, clsp-1, clu-1, cmk-1, cmtr-1, cmtr-2,
cnb-1, cnk-1, cnnm-2, cnp-3, cogc-2, cogc-3, col-10, col-103, col-117, col-144, col-147, col-166, col-2, col-3, col-38, col-42, col-62, col-63, col-71, col-72, copd-1, copg-1, copz-1, coq-1, cox-10,
cox-5A, cox-5B, cox-6B, cpf-1, cpg-3, cpg-8, cpn-3, cpr-3, cpr-9, cpt-2, cpz-1, cpz-2, crt-1, csb-1, cTel55X.1, ctf-4, cul-4, cup-14, cup-2, cyb-1, cyc-1, cyc-2.1, cye-1, cyk-4, cyn-1,
cyn-10, cyn-3, cyn-4, cyp-13A1, cyp-13A10, cyp-13A3, cyp-13A5, cyp-13A8, cyp-13B1, cyp-14A1, cyp-29A4, cyp-32A1, cyp-33A1, cyp-33C4, cyp-33C6, cyp-33C7, cyp-33C8, cyp-34A8, cyp-34A9, cysl-2, cysl-3, cytb-5.1, czw-1, D1005.10, D1005.4,
D1007.20, D1007.22, D1022.4, D1046.11, D1046.6, D1046.t1, D1053.2, D1086.3, D1086.8, D2005.4, D2021.5, D2021.6, D2024.15, D2024.4, D2030.2, D2063.1, D2096.14, dad-1, daf-10, daf-15, daf-16, daf-22, daf-31, dagl-2, dbt-1,
DC2.5, dcp-66, ddp-1, ddx-15, ddx-17, decr-1.1, dgat-2, dhhc-10, dhhc-4, dhp-1, dhs-1, dhs-13, dhs-18, dhs-2, dhs-21, dhs-25, dhs-28, dhs-6, dhs-8, dhs-9, dhsl-4, dif-1, dip-2, DL2.1, DL2.2,
dlc-1, dli-1, dlst-1, dnc-2, dnj-11, dnj-13, dnj-14, dnj-20, dnj-22, dnj-23, dnj-28, dnj-7, dnj-9, dohh-1, dot-1.1, dph-2, dpm-3, dpsm-1, dpy-22, dpy-23, dpy-27, dpyd-1, drap-1, drd-1, drr-2,
dsh-2, dvc-1, DY3.11, DY3.12, dyn-1, E01A2.9, E01G4.3, E01H11.t1, E02D9.1, E02H1.1, E03E2.t1, E04F6.17, E04F6.6, ears-2, eas-1, eat-16, ech-5, ech-6, ecps-1, edc-4, eef-1A.1, eef-1A.2, eef-1B.1, eef-1G, eef-2,
eel-1, eelo-2, egg-5, egl-30, egl-4, ehbp-1, eif-2Bdelta, eif-2Bgamma, eif-3.B, eif-3.C, eif-3.D, eif-3.E, eif-6, ekl-1, ekl-5, elb-1, elo-1, elo-6, elt-1, emb-1, emc-6, enee-1, enpl-1, ent-6, enu-3.1,
eor-1, eor-2, epg-8, epg-9, erfa-1, erfa-3, ergi-3, erh-1, ess-2, exc-15, exoc-7, exos-4.1, exos-8, exos-9, F01D4.5, F01D5.12, F01D5.14, F01G12.15, F01G12.t1, F01G4.4, F01G4.6, F02A9.8, F02A9.9, F02C12.10, F02C12.3,
F02C12.9, F02D10.11, F02D10.12, F02D10.14, F02D10.t2, F02E8.11, F02E8.12, F02E9.1, F02E9.3, F02E9.5, F08A7.1, F08C6.10, F08F3.12, F08F3.8, F08G12.3, F08G2.10, F08G2.13, F08G2.4, F08G2.5, F08H9.11, F09A5.11, F09A5.3, F09B9.7, F09B9.8, F09B9.t1,
F09C8.2, F09C8.5, F09E10.10, F09E10.14, F09E5.11, F09E5.18, F09E5.22, F09E5.3, F09E5.9, F09F7.6, F09G2.14, F09G2.2, F10C1.16, F10C1.17, F10C1.18, F10C1.t1, F10C1.t2, F10D2.8, F10D7.5, F10E9.11, F10E9.4, F10E9.5, F10E9.7, F11A10.9, F11C1.1,
F11C1.13, F12A10.1, F12D9.t2, F12F6.11, F12F6.13, F12F6.14, F12F6.17, F13A7.14, F13D11.22, F13E6.1, F13G11.145, F13G3.10, F13H10.6, F13H6.23, F13H8.2, F14B4.t1, F14B8.t1, F14D12.10, F14D12.11, F14H8.8, F15E6.3, F15G9.8, F15G9.t1, F15G9.t2, F16B4.4,
F16G10.6, F17A9.4, F17A9.5, F17C11.12, F17C11.15, F17C11.4, F17C8.10, F17E5.2, F17H10.1, F17H10.2, F18E3.13, F18G5.6, F19B10.1, F19C6.11, F19C6.2, F20D12.10, F20D12.12, F20H11.4, F21C10.10, F21C10.3, F21C3.t1, F21D5.7, F21F3.6, F22B5.12, F22D3.4,
F22D3.7, F22D6.14, F22F1.6, F22F1.9, F22F1.t7, F22F7.2, F22F7.8, F22G12.t1, F25B4.4, F25B5.3, F25D1.11, F25D1.5, F25D7.11, F25D7.9, F25G6.9, F25H2.15, F25H9.7, F26D11.16, F26E4.14, F26E4.16, F26F12.11, F26F12.15, F26F12.3, F26F2.7, F26F4.14,
F26F4.9, F26G1.1, F27C1.16, F27C1.17, F27C1.2, F28A12.9, F28C10.3, F28C6.11, F28D1.13, F28F5.t1, F29A7.3, F29A7.6, F29B9.11, F29C4.12, F29C4.t1, F29D11.3, F29G9.10, F30A10.9, F30H5.4, F31F7.1, F31F7.5, F31F7.6, F32A11.1, F32A6.12, F32A6.t1,
F32B5.9, F32D8.13, F32D8.14, F32D8.5, F32H2.13, F32H5.1, F32H5.3, F34H10.6, F34H10.8, F35A5.8, F35C11.6, F35F10.1, F35G2.3, F35H8.10, F35H8.t1, F36A2.7, F36A2.9, F36H1.13, F36H12.14, F36H12.65, F36H12.66, F37A8.7, F37C4.4, F38A5.2, F38B7.15,
F38B7.16, F38B7.3, F38E1.6, F38E9.8, F39B1.5, F39B1.t1, F39G3.3, F40B5.2, F40F11.3, F40F11.5, F40F11.6, F40F4.7, F40F8.1, F40F8.11, F40F9.14, F40F9.15, F41B5.12, F41D9.t3, F41H10.36, F42C5.14, F42C5.16, F42D1.5, F42D1.7, F42D1.t1, F42F12.14,
F42F12.t1, F42G2.10, F42G2.9, F42G2.t1, F42H10.2, F43A11.8, F43C11.7, F43H9.4, F43H9.5, F44A6.5, F44A6.7, F44A6.8, F44E2.8, F44E2.9, F44E7.13, F44E7.17, F44E7.4, F44E7.5, F44E7.9, F45D3.15, F45D3.4, F46A9.10, F46C8.16, F46C8.17, F46G11.14,
F46G11.19, F46G11.20, F46G11.t1, F46G11.t2, F46H5.2, F46H6.11, F47B10.11, F47B7.12, F47C8.2, F47F6.15, F47G4.9, F47G6.t1, F48A11.4, F48C11.5, F48E3.11, F48F7.5, F48G7.4, F49D11.12, F49D11.13, F49D11.t1, F49D11.t2, F49H6.16, F52C9.10, F52C9.t1, F52D10.12,
F52D10.7, F52H2.14, F52H2.t1, F53B2.8, F53B3.8, F53C3.1, F53C3.6, F53E10.1, F53F8.10, F53G12.12, F53G12.16, F53H4.4, F54B11.5, F54C9.12, F54C9.14, F54C9.16, F54C9.17, F54D10.5, F54D5.18, F54D5.22, F54D5.9, F54D8.6, F54F12.5, F54H12.9, F55A11.1,
F55A11.10, F55A11.11, F55A11.13, F55A12.16, F55A12.5, F55C10.8, F55D12.1, F55F8.3, F55G1.7, F55G7.1, F55G7.6, F55G7.t2, F56A8.10, F56A8.3, F56B3.11, F56F10.10, F56F3.t1, F56G4.6, F56H11.11, F56H11.8, F56H9.2, F57A10.2, F57A8.1, F57A8.9, F57B10.17,
F57F5.7, F57F5.t1, F57G12.t2, F58A3.6, F58A6.1, F58A6.12, F58E6.17, F58F12.1, F58G1.11, F58G1.12, F59A6.11, F59A7.8, F59B1.8, F59B10.4, F59C12.10, F59C12.11, F59C12.7, F59C12.9, F59C12.t2, F59C12.t3, F59C6.15, F59C6.16, F59C6.18, F59C6.19, F59F5.9,
fahd-1, famh-136, fan-1, far-1, far-2, far-7, farl-11, fars-1, fat-3, faxc-1, fbxa-137, fbxa-146, fbxa-24, fbxb-58, fbxb-85, fbxb-88, fbxc-44, fbxl-2, fce-2, fib-1, fil-1, fip-5, fipr-17, fipr-21, fipr-22,
fkb-1, fln-2, fmo-2, fmo-5, ftt-2, fubl-2, fubl-3, fust-1, gad-1, gakh-1, gbh-2, gcc-1, gclm-1, gcn-2, gcy-33, ges-1, gfi-2, gfi-3, gfm-1, git-1, glam-1, gld-2, glit-1, gln-3, glo-4,
glr-6, gly-12, gly-20, gly-5, gmap-1, gmeb-1, gmps-1, gna-1, gob-1, gpa-1, gpa-12, gpap-1, gpx-5, grd-10, grk-1, grsp-1, grsp-2, grsp-3, gsox-1, gss-1, gst-1, gst-12, gst-14, gst-19, gst-20,
gst-27, gst-33, gst-42, gst-44, gst-5, gst-7, gstk-1, gstk-2, gtbp-1, gtsf-1, H03A11.10, H09I01.2, H09I01.4, H10E21.1, H18N23.2, H21P03.9, H35B03.2, H35N09.2, H35N09.3, H35N09.t1, H35N09.t2, H36N01.1, H36N01.4, H37A05.6, H40L08.2,
H40L08.6, H41C03.3, hach-1, hacl-1, haf-3, har-1, hcp-1, hcp-6, hda-11, hel-1, hex-3, hgap-2, hgo-1, hil-7, him-17, hint-3, hira-1, his-24, his-3, his-31, his-32, his-37, his-4, his-5, his-6,
his-61, his-62, his-67, his-68, hmg-6, hmgs-1, hphd-1, hpo-11, hpo-9, hpr-17, hrg-2, hrpa-1, hrpk-1, hrpu-1, hrpu-2, hsp-1, hsp-110, hsp-3, hsp-60, hsp-90, hsr-9, hst-2, hst-6, htz-1, hxk-3,
hyls-1, icd-1, idh-2, idhb-1, idhg-1, ifbp-1, ife-2, iff-2, ifp-1, ify-1, ikb-1, ile-2, ima-1, ima-2, imb-1, immt-1, imp-2, ins-39, intk-1, ints-1, ints-2, ints-4, ints-5, inx-13, ipla-6,
irld-11, irld-6, iscu-1, isw-1, isy-1, ivd-1, jhdm-1, jmjc-1, jmjd-1.2, jmjd-4, jtr-1, jun-1, K01A2.12, K01A2.14, K01D12.18, K01G5.10, K02A11.10, K02A11.7, K02A4.4, K02A4.9, K02A4.t1, K02A6.3, K02B9.8, K02C4.2, K02C4.7,
K02C4.8, K02D10.8, K02F3.2, K03B8.18, K03B8.t1, K03E5.6, K04C1.2, K04D7.17, K04F10.1, K04G7.1, K05F1.6, K07B1.7, K07C10.2, K07C10.5, K07C10.6, K07C10.t1, K07C5.11, K07C5.13, K07C5.3, K07D4.2, K07E1.1, K07E1.2, K07E3.4, K07F5.21, K07H8.14,
K08B12.6, K08B5.t1, K08D12.3, K08E7.11, K08E7.12, K08E7.t1, K08F11.6, K08F11.7, K08F4.14, K08F4.3, K08F9.4, K09A11.10, K09A11.t1, K09E2.3, K09F5.9, K10B2.4, K10B3.5, K10D2.5, K10H10.11, K10H10.14, K11C4.6, K11D12.13, K11D2.4, K11D5.2, K11E4.10,
K11E4.11, K11E4.7, K11E4.9, K11E4.t1, K11E4.t2, K11E4.t3, K11E4.t6, K11G12.6, K11H12.12, K11H12.13, K11H12.8, K11H12.t1, K11H3.11, K11H3.9, K11H3.t2, K12G11.12, K12H4.5, kbp-4, kcnl-4, kel-1, kgb-1, kin-1, kle-2, klp-13, klp-18,
knl-2, kup-1, kynu-1, lact-9, larp-1, larp-5, lbp-4, lbp-9, ldp-1, lec-4, lelo-4, lem-2, let-630, let-721, lgc-25, lgg-1, lgg-2, lgmn-1, lido-1, lig-4, lim-8, lin-13, lin-15B, lin-35, lin-38,
lin-39, lin-40, lin-45, lin-46, lin-49, lin-53, lin-54, lin-66, lin-9, linc-103, linc-107, linc-108, linc-118, linc-133, linc-143, linc-167, linc-33, linc-43, linc-44, linc-78, linc-82, linc-91, linc-92, lmd-2, lmp-1,
lmtr-3, lpd-7, lpd-9, lrk-1, lrpr-1, lsm-1, lst-5, lst-6, lsy-12, lsy-2, ltd-1, lys-4, M01E5.8, M01E5.t1, M02B7.2, M02F4.12, M02F4.t1, M02F4.t2, M03A8.6, M04F3.4, M106.6, M163.12, M163.13, M163.15, M163.19,
M28.13, M57.t1, M60.4, M88.10, maa-1, madd-3, madf-10, madf-11, madf-9, mafr-1, malt-1, mans-1, mans-3, maoc-1, marb-1, math-33, mbk-1, mboa-3, mboa-7, mca-2, mcm-10, mcm-3AP, mcm-4, mcrs-1, mcu-1,
mdh-2, mdt-1.2, mdt-18, mdt-22, mdt-6, mec-6, meic-1, mekk-3, mes-2, mesp-1, met-1, metl-1, mev-1, mex-1, mfsd-13.1, mgrn-1, mics-1, micu-3, mif-3, mif-4, mig-22, mig-38, mig-5, miga-1, mir-1831,
mir-230, mir-253, mir-353, mir-392, mir-42, mir-43, mir-44, mir-47, mir-4929, mir-52, mir-53, mir-54, mir-55, mir-5549, mir-5551, mir-5595, mir-56, mir-58.1, mir-80, mir-8186.2, mir-8196.1, mir-8206, misc-1, mlc-1, mlcd-1,
mlk-1, mma-1, mmcm-1, mnk-1, mog-4, mpdu-1, mppb-1, mrck-1, mre-11, mrg-1, mrpl-1, mrpl-12, mrpl-17, mrpl-23, mrpl-28, mrpl-37, mrpl-47, mrpl-49, mrpl-55, mrpl-58, mrpr-1, mrps-16, mrps-18B, mrps-21, mrps-24,
mrps-28, mrps-7, mrt-2, msp-52, mstr-1, mtcu-2, mtm-5, mtss-1, mut-15, myrf-1, myrf-2, mys-1, nac-1, nap-1, nas-29, nasp-2, natc-1, nath-10, ndab-2, ndc-80, ndua-8, ndub-8, nduc-2, nduf-11, nduf-2.2,
ndus-8, ndx-6, nep-26, nfx-1, ngat-1, nhl-2, nhr-104, nhr-119, nhr-13, nhr-131, nhr-132, nhr-133, nhr-135, nhr-142, nhr-15, nhr-152, nhr-154, nhr-178, nhr-182, nhr-201, nhr-202, nhr-203, nhr-206, nhr-208, nhr-213,
nhr-228, nhr-237, nhr-238, nhr-25, nhr-252, nhr-254, nhr-255, nhr-286, nhr-35, nhr-46, nhr-48, nhr-53, nhr-56, nhr-57, nhr-58, nhr-59, nhr-61, nhr-66, nhr-68, nhr-78, nhr-79, nhr-80, nhr-85, nhr-87, nhr-90,
nhr-94, nhr-97, nhx-5, nipi-3, nlp-24, nlp-28, nlp-29, nlp-31, nlp-34, nlt-1, nmad-1, nmat-2, nnt-1, nol-10, nol-56, nol-58, nol-6, nola-3, nos-3, npp-12, npp-14, npp-19, npp-22, npp-3, npp-6,
npp-7, npr-23, nra-2, nrde-2, nrde-4, nsf-1, nspc-17, nspe-5, nspe-8, nstp-10, nta-1, ntl-2.1, nuaf-1, nucb-1, nucl-1, nuo-1, nurf-1, oac-14, oac-33, oatr-1, obr-4, oga-1, ogdh-2, orc-5, osgn-1,
otub-2, pab-2, pabp-2, pafo-1, pah-1, pak-2, pap-1, paqr-1, par-2, pas-3, pas-4, pash-1, pbo-6, pbs-1, pbs-2, pbs-3, pch-2, pck-2, pcn-1, pcrg-1, pde-12, pde-4, pde-6, pdhk-2, pdi-2,
pdi-6, pdp-1, pdr-1, peb-1, pek-1, penr-1, pept-1, perm-3, pes-5, pfd-1, pfd-5, pfd-6, pfs-2, pgm-1, phaf-1, phb-2, phdh-1, phip-1, pho-11, picd-1, pig-1, pigm-1, piit-1, pir-2, pix-1,
pkc-3, pkhm-2, plin-1, plp-2, plrg-1, pmlr-1, pms-2, pmt-2, pnk-1, pola-1, pold-1, ppcd-1, ppgn-1, pph-4.1, ppk-3, ppm-1.A, ppm-1.G, ppm-2, pptr-2, pqbp-1.2, pqn-21, pqn-42, pqn-51, pqn-70, praf-3,
prel-3, prp-19, prp-40, prp-8, prp-9, prpf-4, prx-11, prx-13, prx-19, prx-3, prx-6, psf-1, ptr-13, ptr-6, ptrn-1, puf-9, pus-1, pyk-2, pyr-1, R01B10.7, R01E6.11, R01E6.16, R01E6.19, R01H5.2, R01H5.t1,
R03E1.t1, R03E1.t2, R03E9.7, R03G8.4, R04B5.5, R04D3.t2, R04D3.t3, R04E5.9, R05F9.14, R05G6.5, R05H10.1, R05H11.2, R06A10.4, R07E4.3, R07E4.5, R07E5.7, R08D7.4, R08E3.6, R09B5.11, R09D1.4, R107.5, R10E11.10, R10E4.1, R11.t1, R11.t2,
R11.t3, R11E3.1, R12C12.13, R12C12.6, R12C12.8, R12E2.18, R13A5.16, R13A5.7, R13G10.5, R13H4.13, R144.16, R151.1, R151.11, R151.12, R151.14, R160.11, R166.10, R166.2, R186.3, R186.8, R53.11, R53.4, R53.9, rab-11.1, rab-18,
rab-5, rab-7, rabr-1, rack-1, rad-23, rad-51, rae-1, ran-3, ran-5, rbc-2, rbd-1, rbg-1, rbg-2, rbg-3, rbm-25, rbm-5, rbr-2, rcor-1, rde-2, rfc-4, rft-2, rga-1, rga-8, rheb-1, rhy-1,
ric-19, rict-1, rncs-1, rnf-1, rnf-121, rnh-2, romo-1, rpa-2, rpb-11, rpb-12, rpb-3, rpb-6, rpl-11.2, rpl-12, rpl-13, rpl-15, rpl-18A, rpl-22, rpl-24, rpl-26, rpl-28, rpl-29, rpl-3, rpl-35, rpl-35A,
rpl-36, rpl-36A, rpl-37A, rpl-38, rpl-4, rpl-41.2, rpl-5, rpl-6, rpl-7, rpl-7A, rpl-9, rpn-11, rpn-12, rpn-3, rpn-5, rpn-9, rpr-1, rps-10, rps-11, rps-13, rps-14, rps-15, rps-19, rps-21, rps-23,
rps-24, rps-25, rps-27, rps-4, rps-9, rpsa-1, rpt-1, rpt-2, rpt-3, rsa-2, rsd-3, rsl-24D1, rsp-1, rsp-2, rsp-5, rsp-6, rsp-7, rte-1, ruvb-1, ruvb-2, sams-1, sar-1, sars-2, sas-4, sas-5,
sax-1, sax-2, scc-1, scc-2, sco-1, scpl-3, scpr-1, scyl-1, sdc-2, sdha-1, sds-22, sdz-1, sec-15, sec-24.1, sec-3, sec-61.B, sec-61.G, seip-1, sel-10, sel-9, sem-5, semo-1, serp-1.1, serp-1.2, set-16,
set-17, set-2, set-21, set-4, sftb-1, sgt-1, simr-1, sip-1, sir-2.2, ska-1, skih-2, skr-11, slc-36.5, sld-2, sls-2.1, sls-2.13, sls-2.16, sls-2.17, sls-2.19, sls-2.2, sls-2.4, sls-2.5, sls-2.6, sls-2.7, sls-2.8,
sls-2.9, sluh-7, sly-1, sma-10, sma-2, smc-5, smcl-1, smg-8, smr-1, smrd-1, sms-2, smu-2, smy-2, smy-3, smy-4, snb-1, snf-10, snpc-3.4, snr-1, snr-3, snr-4, snrp-3, snrp-40.1, snu-13, snx-1,
snx-13, soc-3, sod-4, sop-2, sop-3, sor-3, spas-1, spc-1, spcs-2, spcs-3, spd-1, spd-5, spe-39, spe-46, spig-12, spig-16, spig-18, spk-1, spl-2, spn-4, spot-1, spp-14, spp-8, spr-2, sptl-2,
sptl-3, sqd-1, sqrd-1, sqv-3, srd-4, srdf-3, srdh-1, sre-23, srh-16, srh-17, srh-2, srh-267, srh-76, srlf-1, srlf-36, srlf-7, srp-7, srpa-68, srpr-1.2, srpr-2.2, srr-10, srv-7, srx-89, srz-62, srz-97,
ssup-72, sta-2, sti-1, str-176, str-60, sucl-1, suox-1, sup-17, sup-35, sup-39, sup-6, sup-7, supr-1, svh-5, swsn-6, swt-4, syd-2, syf-2, sym-3, sym-4, symk-1, syx-5, szy-20, T01B10.13, T01B6.8,
T01B6.9, T01H3.8, T02E1.9, T03F7.14, T03F7.8, T03G6.5, T03G6.6, T03G6.t1, T04C12.11, T04C12.16, T04C12.18, T04C12.24, T04C12.27, T04C12.29, T04C12.31, T04D3.t4, T04F8.2, T05A6.10, T05A6.15, T05H4.16, T06D8.12, T06D8.9, T06E4.16, T06E8.2, T06E8.3,
T07A9.12, T07E3.4, T07F10.3, T07F12.1, T08B2.13, T08B2.t1, T08B6.64, T08G5.11, T09A5.15, T09A5.16, T09B4.3, T09F3.4, T10B10.13, T10B10.14, T10B10.t1, T10B10.t2, T10B9.11, T10B9.12, T10C6.15, T10E10.11, T10E9.2, T10E9.8, T10G3.3, T10H4.16, T11F1.10,
T12A7.12, T12A7.6, T13C5.6, T14B4.3, T14B4.t1, T14F9.13, T14F9.16, T14F9.19, T14F9.20, T14F9.t1, T14G11.1, T14G8.3, T16G1.6, T16G1.7, T18D3.1, T18D3.9, T18D3.t1, T19A6.1, T19C4.11, T19C4.12, T19C4.16, T19C4.t1, T19H12.2, T19H5.4, T20D4.13,
T20F10.2, T20F7.1, T21B10.4, T21B4.18, T21B4.19, T21B4.t1, T21G5.7, T22A3.11, T22A3.t1, T22B7.14, T22B7.16, T22C1.1, T22C1.12, T22C8.6, T22F3.10, T23F11.10, T23F6.3, T23H2.3, T23H4.t1, T24B8.12, T24B8.22, T24B8.7, T24H10.1, T24H10.11, T24H10.4,
T24H7.6, T26A5.10, T26A8.6, T26C11.t1, T26G10.1, T27A1.1, T27A3.12, T27A3.9, T27E9.2, T28B11.12, T28B11.13, T28B4.14, T28B4.t1, T28B8.1, T28C12.10, T28C6.8, T28D6.10, T28D6.13, T28D6.15, T28F2.2, T28H10.2, taf-10, taf-3, taf-8, tag-124,
tag-280, tag-281, tag-322, tag-325, tag-340, tag-342, tag-353, tag-52, tag-65, tars-1, tasp-1, tatn-1, tba-2, tbc-14, tbc-6, tbck-1, tcer-1, tdo-2, teg-1, tex-2, tftc-1, thoc-5, thoc-7, thum-1, tiar-1,
tiar-2, tif-1A, tim-1, timm-17B.1, timm-23, tin-9.2, tlp-1, tmbi-4, tmed-10, tnt-2, tofu-1, tom-1, tomm-20, top-2, tos-1, tpa-1, tra-4, trap-1, trap-2, trap-3, tre-1, trm-1, trm-2A, trpp-9, trr-1,
try-5, tsp-12, ttc-36, ttc-4, ttc-7, ttll-4, ttr-45, tts-1, tub-2, tufm-2, twf-2, twk-25, twk-5, tyr-3, ubc-3, ubc-6, ubc-7, ubh-4, ubl-5, ubxn-2, ucr-1, ucr-2.1, ucr-2.2, ufc-1, ufd-2,
ufd-3, uggt-1, ugt-12, ugt-13, ugt-16, ugt-20, ugt-49, ugt-50, ugt-58, ugt-61, ugt-63, ugt-64, ugt-66, ugt-8, ugtp-1, umps-1, unc-112, unc-115, unc-16, unc-23, unc-40, unc-76, unc-85, uncp-18, uri-1,
use-1, usip-1, usp-14, usp-4, usp-48, usp28, utp-20, uvs-1, vab-10, vab-19, vbh-1, VC5.2, vdac-1, vha-1, vha-12, vha-13, vha-16, vha-9, vhp-1, vnut-1, vps-2, vps-25, vps-32.1, vps-33.1, vps-4,
vps-51, vps-60, vps-72, VW02B12L.2, VW02B12L.t1, vwa-8, W01A11.7, W01A8.2, W01C8.13, W01C8.5, W01C9.6, W01D2.3, W01D2.7, W01D2.9, W01G7.4, W01H2.11, W02H5.11, W02H5.17, W02H5.2, W03B1.9, W03C9.11, W03C9.5, W03C9.9, W03C9.t1, W03F8.4,
W03G11.t1, W03H9.2, W04C9.2, W04C9.4, W04C9.6, W04D2.14, W04D2.4, W04D2.7, W05B2.8, W06B11.7, W06B11.9, W06D4.3, W08A12.2, W08E12.7, W08G11.6, W09B6.4, W09C5.12, W09D6.10, W09D6.t1, W09D6.t2, W09G10.t1, W09G10.t2, W09G10.t3, W10G11.t1, W10G11.t2,
wapl-1, WBGene00007069, WBGene00014038, WBGene00195249, wbp-4, wdr-23, wdr-46, wdr-5.3, wee-1.3, wht-3, wip-1, wrb-1, wrm-1, wshc-2, wshc-4, wts-1, wwp-1, xbp-1, xbx-9, xnd-1, xpa-1, xpo-1, xpo-7, Y104H12A.t1, Y105C5A.1268,
Y105C5A.1272, Y105C5B.5, Y105C5B.9, Y105C5B.t1, Y105C5B.t4, Y106G6A.9, Y106G6E.7, Y106G6H.16, Y111B2A.25, Y119C1A.1, Y17G9B.5, Y18D10A.3, Y18D10A.4, Y22D7AL.10, Y24D9A.10, Y24D9A.9, Y34B4A.15, Y34B4A.7, Y34D9A.3, Y37A1B.330, Y37A1B.331, Y37A1B.332, Y37A1B.336, Y37A1B.337, Y37B11A.3,
Y37E11C.3, Y37E3.20, Y37E3.29, Y38A10A.10, Y38A10A.8, Y38E10A.22, Y38E10A.24, Y38E10A.28, Y38E10A.30, Y38E10A.33, Y38E10A.t1, Y38F2AR.14, Y38F2AR.16, Y39A1A.21, Y39A1A.22, Y39A1A.28, Y39B6A.43, Y39B6A.5, Y39B6A.70, Y39B6A.t9, Y39G8B.2, Y41C4A.11, Y41C4A.23, Y41C4A.24, Y41C4A.9,
Y41D4A.4, Y41D4A.6, Y41E3.459, Y43B11AR.7, Y43C5A.3, Y43F8B.2, Y43F8C.22, Y43F8C.3, Y44A6C.4, Y46E12BL.2, Y46H3D.9, Y47D3A.1, Y47D3A.14, Y47D3A.32, Y48A6B.3, Y48A6C.4, Y48B6A.21, Y48G8AL.19, Y49F6B.2, Y49F6B.8, Y4C6B.3, Y4C6B.98, Y4C6B.t1, Y50D4A.4, Y50E8A.20,
Y51H4A.939, Y51H7C.3, Y53C12A.3, Y53C12B.1, Y53C12B.7, Y53F4B.11, Y53F4B.39, Y53F4B.47, Y53F4B.48, Y53F4B.9, Y53G8AM.8, Y54G11A.2, Y55B1BL.1, Y55F3BR.17, Y55F3BR.9, Y56A3A.33, Y57E12AL.1, Y57E12AL.6, Y57G11C.1135, Y57G11C.3, Y57G11C.5, Y59A8B.24, Y5F2A.3, Y62F5A.12, Y65B4BR.10,
Y67A10A.14, Y67D8A.6, Y67D8A.7, Y69E1A.15, Y71F9AM.7, Y71F9B.1, Y71H2AM.20, Y71H2AM.3, Y73B6BL.282, Y73B6BL.284, Y73B6BL.29, Y73B6BL.31, Y73C8C.10, Y73F8A.1160, Y73F8A.1162, Y74C9A.6, Y75B8A.23, Y75B8A.31, Y77E11A.7, Y7A9D.62, Y7A9D.63, Y7A9D.65, Y7A9D.66, Y7A9D.t2, Y7A9D.t3,
Y81G3A.1, Y82E9BR.27, Y82E9BR.3, Y82E9BR.30, Y87G2A.1, Y87G2A.18, Y87G2A.2, Y94H6A.3, Y95B8A.6, zak-1, ZC13.1, ZC190.14, ZC21.10, ZC328.3, zfp-1, zfp-3, zip-1, zip-11, zip-2, zip-4, zipt-11, zipt-9, ZK1067.10, ZK1067.t1, ZK1127.5,
ZK1251.15, ZK1290.22, ZK1290.5, ZK1307.1, ZK1320.9, ZK1321.4, ZK154.5, ZK154.t5, ZK20.10, ZK265.10, ZK265.11, ZK285.2, ZK418.5, ZK484.6, ZK563.8, ZK563.t1, ZK593.13, ZK593.14, ZK596.2, ZK6.8, ZK622.4, ZK622.8, ZK622.t1, ZK632.9, ZK637.12,
ZK637.6, ZK643.2, ZK643.5, ZK643.9, ZK678.11, ZK678.t1, ZK688.10, ZK688.5, ZK688.7, ZK792.10, ZK816.3, ZK816.8, ZK816.9, ZK822.t1, ZK829.13, ZK829.7, ZK858.6, ZK892.3, ZK899.10, ZK899.9, ZK899.t1, ZK970.10, ZK970.11, ZK973.8, ZK994.7,
ZK994.t2, zwl-1
